microRNA set: RP11-650J17.1
Species: Homo sapiens
Database: miEAA, NPInter precursor

microRNAs (1):
hsa-mir-122
